# abnormal pituitary gland size

Organism: Mus musculus (genes given as human orthologs)
Source: Harmonizome dataset MPO Gene-Phenotype Associations
Set type: phenotype
Association: gene-phenotype associations from phenotyping studies of knockout mice
Measurement: association by various assays depending on phenotype

anomaly in the average size of the compound gland suspended from the base of the hypothalamus (Mammalian Phenotype Ontology, MP_0008936)

Genes (33):
- CACNB4 (calcium voltage-gated channel auxiliary subunit beta 4)
- CDKN1B (cyclin dependent kinase inhibitor 1B)
- CDKN2C (cyclin dependent kinase inhibitor 2C)
- CSHL1 (chorionic somatomammotropin hormone like 1)
- CYP11B2 (cytochrome P450 family 11 subfamily B member 2)
- DDR2 (discoidin domain receptor tyrosine kinase 2)
- DISP1 (dispatched RND transporter family member 1)
- DRD2 (dopamine receptor D2)
- GHR (growth hormone receptor)
- GHRH (growth hormone releasing hormone)
- GHRHR (growth hormone releasing hormone receptor)
- GSX1 (GS homeobox 1)
- HES1 (hes family bHLH transcription factor 1)
- HMX2 (H6 family homeobox 2)
- HMX3 (H6 family homeobox 3)
- INSM1 (INSM transcriptional repressor 1)
- IRS2 (insulin receptor substrate 2)
- MARK2 (microtubule affinity regulating kinase 2)
- MBD5 (methyl-CpG binding domain protein 5)
- MEN1 (menin 1)
- NDST1 (N-deacetylase and N-sulfotransferase 1)
- PITX2 (paired like homeodomain 2)
- PRL (prolactin)
- PROP1 (PROP paired-like homeobox 1)
- PTPRS (protein tyrosine phosphatase receptor type S)
- SERP1 (stress associated endoplasmic reticulum protein 1)
- SIM1 (SIM bHLH transcription factor 1)
- SIX6 (SIX homeobox 6)
- SLC6A3 (solute carrier family 6 member 3)
- TCF7L2 (transcription factor 7 like 2)
- THRB (thyroid hormone receptor beta)
- TLE5 (TLE family member 5, transcriptional modulator)
- WWOX (WW domain containing oxidoreductase)

Link: http://www.informatics.jax.org/searches/Phat.cgi?id=MP:0008936
